Organism: Xenopus tropicalis
Source: Gene Ontology annotations
Aspect: molecular function
Evidence codes: IEA electronic annotation; ISS sequence or structural similarity

Genes annotated directly (1):
- entpd7 (ectonucleoside triphosphate diphosphohydrolase 7): enables, ISS; IEA

GO term: CTPase activity
Catalysis of the reaction: CTP + H2O = CDP + H+ + phosphate. May or may not be coupled to another reaction.
Identifier: GO:0043273
Synonyms: cytidine triphosphatase activity
Parent terms: is a ribonucleoside triphosphate phosphatase activity
